Efflux Pump iModulon
Escherichia coli K-12 MG1655, iModulonDB, dataset precise1k

Function: Multidrug/spermidine efflux pump
Category: Uncharacterized
Method: independent component analysis of an RNA expression compendium
Expression variance explained: 0.19%

Member genes:
- mdtI (b1599): multidrug/spermidine efflux pump membrane subunit MdtI [Inorganic ion transport and metabolism]
- mdtJ (b1600): multidrug/spermidine efflux pump membrane subunit MdtJ [Inorganic ion transport and metabolism]
